Organism: Homo sapiens
Source: DISEASES (Jensen lab), knowledge channel; confidence from 1 to 5

Genes annotated directly (1):
- TFAP2B (transcription factor AP-2 beta): confidence 5, MedlinePlus

Genes annotated directly: confidence 4, UniProtKB-KW (8):
- MYH6 (myosin heavy chain 6)
- CITED2 (Cbp/p300 interacting transactivator with ED-rich tail 2)
- GATA6 (GATA binding protein 6)
- TLL1 (tolloid like 1)
- GATA4 (GATA binding protein 4)
- TBX20 (T-box transcription factor 20)
- ACTC1 (actin alpha cardiac muscle 1)
- NKX2-5 (NK2 homeobox 5)

Term: ICD10:Q24
